Organism: Rattus norvegicus
Source: Gene Ontology annotations
Aspect: biological process
Evidence codes: ISO sequence orthology; ISS sequence or structural similarity

Genes annotated directly (3):
- Bmp4 (bone morphogenetic protein 4): involved in, ISS; ISO
- Notch2 (notch receptor 2): involved in, ISO
- Notch3 (notch receptor 3): involved in, ISO

Further genes annotated to more specific terms (3):
- Pdgfra (platelet derived growth factor receptor alpha)
- Pdgfrb (platelet derived growth factor receptor beta)
- Tcf21 (transcription factor 21)

GO term: glomerular capillary formation
The process that gives rise to a glomerular capillary. This process pertains to the initial formation of a structure from unspecified parts.
Identifier: GO:0072104
Parent terms: is a angiogenesis; part of glomerulus vasculature morphogenesis
Child terms with annotated genes: metanephric glomerular capillary formation (3)
